inositol phosphate biosynthetic process
Bos taurus, Gene Ontology annotations

The chemical reactions and pathways resulting in the formation of an inositol phosphate, 1,2,3,4,5,6-cyclohexanehexol, with one or more phosphate groups attached.

Identifier: GO:0032958
Synonyms: inositol phosphate anabolism; inositol phosphate biosynthesis; inositol phosphate formation; inositol phosphate synthesis
Parent terms: is a inositol phosphate metabolic process; is a polyol biosynthetic process; is a organophosphate biosynthetic process
Aspect: biological process
Evidence codes: IBA biological aspect of ancestor; IEA electronic annotation

Genes annotated directly (5):
- ITPKB (inositol-trisphosphate 3-kinase B): involved in, IEA; IBA
- PPIP5K2 (diphosphoinositol pentakisphosphate kinase 2): involved in, IBA
- PPIP5K1 (diphosphoinositol pentakisphosphate kinase 1): involved in, IBA
- IPMK (inositol polyphosphate multikinase): involved in, IEA; IBA
- ITPKC (inositol-trisphosphate 3-kinase C): involved in, IEA; IBA

Genes annotated directly: involved in, IEA (4):
IP6K2, IP6K3, IP6K1, ITPKA
